regulation of receptor-mediated endocytosis (GO:0048259)
Mus musculus, miEAA, GO Annotations indirect mature

microRNAs (18):
mmu-miR-142a-3p, mmu-miR-297b-3p, mmu-miR-466e-3p, mmu-miR-466d-3p, mmu-miR-362-5p, mmu-miR-669f-3p, mmu-miR-466a-3p, mmu-miR-340-5p, mmu-miR-669m-3p, mmu-miR-466l-5p, mmu-miR-466d-5p, mmu-miR-3102-5p, mmu-miR-741-3p, mmu-miR-466i-5p, mmu-miR-3086-3p, mmu-miR-466k, mmu-miR-466n-3p, mmu-miR-467g
